positive regulation of interleukin-12 production
Homo sapiens, miEAA, miRPathDB GO Biological process mature

microRNAs (5):
- hsa-miR-125a-5p
- hsa-miR-146a-5p
- hsa-miR-148a-3p
- hsa-miR-153-3p
- hsa-miR-22-3p
